Organism: Mus musculus (genes given as human orthologs)
Source: Harmonizome dataset MPO Gene-Phenotype Associations
Set type: phenotype
Association: gene-phenotype associations from phenotyping studies of knockout mice
Measurement: association by various assays depending on phenotype

Genes (27):
ANKH, FAM20C, GNPTAB, CST5, WWOX, TMEM119, FZD9, FIG4, CLDN18, RASSF2, CHSY1, KITLG, POSTN, PDIA3, GPR65, ROR2, IRAK3, ADIPOQ, MCPH1, ISG15, CLEC2D, COL2A1, PRDM5, KLF10, TWSG1,
INPP5D, SH3BP2

Gene set: decreased trabecular bone volume
decrease in the amount of space occupied by trabecular bone tissue in the skeleton (Mammalian Phenotype Ontology, MP_0010879)
Link: http://www.informatics.jax.org/searches/Phat.cgi?id=MP:0010879
